Organism: Canis lupus familiaris
Source: Gene Ontology annotations
Aspect: molecular function
Evidence codes: IBA biological aspect of ancestor; IEA electronic annotation

Genes annotated directly (3):
- LOC100856339 (phosphatidylinositol 3-kinase regulatory subunit gamma): enables, IBA; IEA
- PIK3R2 (phosphoinositide-3-kinase regulatory subunit 2): enables, IBA; IEA
- PIK3R5 (phosphoinositide-3-kinase regulatory subunit 5): enables, IEA; IBA

Genes annotated directly: enables, IEA (10):
A0A8I3NLZ1 CISH PIK3R1 PIK3R6 SOCS2 SOCS3 SOCS4 SOCS5 SOCS6 SOCS7

GO term: 1-phosphatidylinositol-3-kinase regulator activity
Modulates the activity of the enzyme 1-phosphatidylinositol-3-kinase activity.
Identifier: GO:0046935
Synonyms: 1-phosphatidylinositol 3-kinase regulator activity
Parent terms: is a kinase regulator activity
